Organism: Xenopus laevis
Source: Gene Ontology annotations
Aspect: molecular function
Evidence codes: IEA electronic annotation

Genes annotated directly (1):
- ldhd.L (lactate dehydrogenase D L homeolog): enables, IEA

GO term: D-lactate dehydrogenase (cytochrome) activity
Catalysis of the reaction: (R)-lactate + 2 [Fe(III)cytochrome c] = 2 [Fe(II)cytochrome c] + 2 H+ + pyruvate.
Identifier: GO:0004458
Synonyms: (R)-lactate:ferricytochrome-c 2-oxidoreductase activity
Parent terms: is a oxidoreductase activity, acting on the CH-OH group of donors, cytochrome as acceptor; is a D-lactate dehydrogenase activity
